cerebral cortex radially oriented cell migration
Macaca mulatta, Gene Ontology annotations

The migration of cells in the developing cerebral cortex in which cells move from the ventricular and/or subventricular zone toward the surface of the brain.

Identifier: GO:0021799
Parent terms: is a cerebral cortex cell migration
Child terms with annotated genes: cerebral cortex radial glia-guided migration (10)
Aspect: biological process
Evidence codes: IEA electronic annotation

Genes annotated directly (3):
- DIXDC1 (DIX domain containing 1): involved in, IEA
- CDK5R1 (cyclin dependent kinase 5 regulatory subunit 1): involved in, IEA
- NDEL1 (nudE neurodevelopment protein 1 like 1): involved in, IEA

Further genes annotated to more specific terms (10):
ADAT2, ADGRG1, DAB2IP, LAMB1, RELN, RTN4, SRGAP2, SUN1, SUN2, ZMIZ1
